Med31 (mediator complex subunit 31)
Mus musculus, RegNetwork

Targets (54):
- Adipoq (adiponectin, C1Q and collagen domain containing)
- Barhl1 (BarH like homeobox 1)
- Ccnd3 (cyclin D3)
- Cd36 (CD36 molecule)
- Cdk19 (cyclin dependent kinase 19)
- Cdk8 (cyclin dependent kinase 8)
- Cdk9 (cyclin dependent kinase 9)
- Cebpa (CCAAT/enhancer binding protein alpha)
- Cebpb (CCAAT/enhancer binding protein beta)
- Egr2 (early growth response 2)
- Ep300 (E1A binding protein p300)
- Fabp4 (fatty acid binding protein 4, adipocyte)
- Hdac3 (histone deacetylase 3)
- Klf4 (Kruppel-like transcription factor 4 (gut))
- Lep (leptin)
- Lpl (lipoprotein lipase)
- Med1 (mediator complex subunit 1)
- Med10 (mediator complex subunit 10)
- Med11 (mediator complex subunit 11)
- Med12 (mediator complex subunit 12)
- Med13 (mediator complex subunit 13)
- Med13l (mediator complex subunit 13-like)
- Med14 (mediator complex subunit 14)
- Med15 (mediator complex subunit 15)
- Med16 (mediator complex subunit 16)
- Med17 (mediator complex subunit 17)
- Med18 (mediator complex subunit 18)
- Med19 (mediator complex subunit 19)
- Med21 (mediator complex subunit 21)
- Med23 (mediator complex subunit 23)
- Med25 (mediator complex subunit 25)
- Med26 (mediator complex subunit 26)
- Med27 (mediator complex subunit 27)
- Med28 (mediator complex subunit 28)
- Med30 (mediator complex subunit 30)
- Med4 (mediator complex subunit 4)
- Med7 (mediator complex subunit 7)
- Ncoa3 (nuclear receptor coactivator 3)
- Ncoa6 (nuclear receptor coactivator 6)
- Pck1 (phosphoenolpyruvate carboxykinase 1, cytosolic)
- Plin1 (perilipin 1)
- Pparg (peroxisome proliferator activated receptor gamma)
- Ppargc1a (peroxisome proliferative activated receptor, gamma, coactivator 1 alpha)
- Rab25 (RAB25, member RAS oncogene family)
- Rxra (retinoid X receptor alpha)
- Smarcd3 (SWI/SNF related BAF chromatin remodeling complex subunit D3)
- Tbl1xr1 (Tbl1x/y related 1)
- Tgfb1 (transforming growth factor, beta 1)
- Tgs1 (trimethylguanosine synthase 1)
- Thrap3 (thyroid hormone receptor associated protein 3)
- Tlx3 (T cell leukemia, homeobox 3)
- Tnf (tumor necrosis factor)
- Wnt1 (WNT family member 1)
- Wnt10b (WNT family member 10B)
